# neurohypophyseal diabetes insipidus

Organism: Mus musculus
Source: Alliance of Genome Resources disease annotations
Evidence codes: IEA electronic annotation; TAS traceable author statement

A central diabetes insipidus that is characterized by polyuria and polydipsia due to a deficiency in vasopressin synthesis and that has material basis in heterozygous mutation in the arginine vasopressin gene (AVP) on chromosome 20p13.

Associated genes (1):
- Avp (arginine vasopressin): marker via orthology, IEA based on Avp (Rno) | implicated, TAS (Avp<tm1Lja>) PMID:14660745; TAS (Avp<tm1Hari>) PMID:19297548 | implicated via orthology, IEA based on AVP (Hsa)

Identifier: DOID:12388
Synonyms: CDI; diabetes insipidus cranial type; Diabetes Insipidus, Neurohypophyseal Type; Diabetes Insipidus Primary Central; Diabetes Insipidus Secondary To Vasopressin Deficiency; Neurogenic Diabetes Insipidus
Parent terms: is a autosomal dominant disease; is a central diabetes insipidus; is a pancreas disease
